# monoatomic cation:bicarbonate symporter activity

Organism: Bos taurus
Source: Gene Ontology annotations
Aspect: molecular function
Evidence codes: IBA biological aspect of ancestor; IEA electronic annotation

Enables the transfer of a solute or solutes from one side of a membrane to the other according to the reaction: monoatomic cation(out) + HCO3-(out) = monoatomic cation(in) + HCO3-(in).

Genes annotated directly (1):
- SLC39A8 (solute carrier family 39 member 8): enables, IBA; IEA

Genes annotated directly: enables, IBA (4):
SLC39A12 SLC39A6 SLC39A4 SLC39A14

Further genes annotated to more specific terms (6):
SLC4A10, SLC4A4, SLC4A5, SLC4A7, SLC4A8, SLC4A9

Identifier: GO:0140410
Synonyms: monoatomic cation:hydrogencarbonate symporter activity
Parent terms: is a bicarbonate transmembrane transporter activity; is a solute:monoatomic cation symporter activity
Child terms with annotated genes: sodium:bicarbonate symporter activity (6); zinc:bicarbonate symporter activity (1)
